Organism: Homo sapiens
Source: Enrichr library CellMarker Augmented 2021
Set type: marker genes of a cell type
Resource: http://biocc.hrbmu.edu.cn/CellMarker/

Genes (99):
- AGR2 (anterior gradient 2, protein disulphide isomerase family member)
- AJUBA (ajuba LIM protein)
- ALDH1A3 (aldehyde dehydrogenase 1 family member A3)
- AMOTL2 (angiomotin like 2)
- AP1M2 (adaptor related protein complex 1 subunit mu 2)
- ARHGEF16 (Rho guanine nucleotide exchange factor 16)
- B3GNT3 (UDP-GlcNAc:betaGal beta-1,3-N-acetylglucosaminyltransferase 3)
- BAIAP2L1 (BAR/IMD domain containing adaptor protein 2 like 1)
- BTC (betacellulin)
- C11orf52 (chromosome 11 open reading frame 52)
- C19orf33 (chromosome 19 open reading frame 33)
- C6orf132 (chromosome 6 open reading frame 132)
- CARD10 (caspase recruitment domain family member 10)
- CBLC (Cbl proto-oncogene C)
- CCND1 (cyclin D1)
- CLDN1 (claudin 1)
- CLDN3 (claudin 3)
- CLDN4 (claudin 4)
- CLDN7 (claudin 7)
- DKK1 (dickkopf Wnt signaling pathway inhibitor 1)
- DSP (desmoplakin)
- EGFR (epidermal growth factor receptor)
- ELF3 (E74 like ETS transcription factor 3)
- EPCAM (epithelial cell adhesion molecule)
- EPHA2 (EPH receptor A2)
- EPN3 (epsin 3)
- EPS8L2 (EPS8 signaling adaptor L2)
- ERBB2 (erb-b2 receptor tyrosine kinase 2)
- ESRP1 (epithelial splicing regulatory protein 1)
- FERMT1 (FERM domain containing kindlin 1)
- FLNB (filamin B)
- GJB3 (gap junction protein beta 3)
- GNG12 (G protein subunit gamma 12)
- GPR39 (G protein-coupled receptor 39)
- GPRC5A (G protein-coupled receptor class C group 5 member A)
- GRB7 (growth factor receptor bound protein 7)
- ITGA2 (integrin subunit alpha 2)
- ITGA3 (integrin subunit alpha 3)
- ITGB4 (integrin subunit beta 4)
- ITGB6 (integrin subunit beta 6)
- KRT15 (keratin 15)
- KRT17 (keratin 17)
- KRT18 (keratin 18)
- KRT19 (keratin 19)
- KRT7 (keratin 7)
- KRT8 (keratin 8)
- KRT80 (keratin 80)
- KRT87P (keratin 87, pseudogene)
- LAD1 (ladinin 1)
- LAMA3 (laminin subunit alpha 3)
- LAMA5 (laminin subunit alpha 5)
- LAMB3 (laminin subunit beta 3)
- LAMC2 (laminin subunit gamma 2)
- LURAP1L (leucine rich adaptor protein 1 like)
- MAL2 (mal, T cell differentiation protein 2)
- MET (MET proto-oncogene, receptor tyrosine kinase)
- MISP (mitotic spindle positioning)
- MST1R (macrophage stimulating 1 receptor)
- NHSL3 (NHS like 3)
- NTN4 (netrin 4)
- OVOL2 (ovo like zinc finger 2)
- PERP (p53 apoptosis effector related to PMP22)
- PKP3 (plakophilin 3)
- PPIC (peptidylprolyl isomerase C)
- PPL (periplakin)
- PPP1R13L (protein phosphatase 1 regulatory subunit 13 like)
- PRR15 (proline rich 15)
- PRSS22 (serine protease 22)
- PRSS8 (serine protease 8)
- PTPRF (protein tyrosine phosphatase receptor type F)
- RAB25 (RAB25, member RAS oncogene family)
- RBBP8NL (RBBP8 N-terminal like)
- RHBDF1 (rhomboid 5 homolog 1)
- RHOD (ras homolog family member D)
- RIPK4 (receptor interacting serine/threonine kinase 4)
- S100A14 (S100 calcium binding protein A14)
- S100A16 (S100 calcium binding protein A16)
- SACK1B (scaffolding CK1 anchoring protein B)
- SACK1H (scaffolding CK1 anchoring protein H)
- SCNN1A (sodium channel epithelial 1 subunit alpha)
- SDC1 (syndecan 1)
- SDC4 (syndecan 4)
- SEMA3F (semaphorin 3F)
- SERINC2 (serine incorporator 2)
- SFN (stratifin)
- SH2D4A (SH2 domain containing 4A)
- SHROOM3 (shroom family member 3)
- SLC44A3 (solute carrier family 44 member 3)
- SP6 (Sp6 transcription factor)
- TACSTD2 (tumor associated calcium signal transducer 2)
- TEAD3 (TEA domain transcription factor 3)
- TM4SF1 (transmembrane 4 L six family member 1)
- TMEM125 (transmembrane protein 125)
- TMEM54 (transmembrane protein 54)
- TNFRSF12A (TNF receptor superfamily member 12A)
- TPBG (trophoblast glycoprotein)
- TRIM29 (tripartite motif containing 29)
- TSPAN1 (tetraspanin 1)
- YAP1 (Yes1 associated transcriptional regulator)

Gene list: Bile Duct cell:Liver
